# increased histone H3-K9 dimethylation at telomere during vegetative growth

Organism: Schizosaccharomyces pombe
Source: PomBase single-locus phenotype annotations

A cellular process phenotype observed in the vegetative growth phase of the life cycle in which the dimethylation of lysine at position 9 of histone H3 in telomeric regions occurs to a greater extent than normal.

Genes whose perturbation gives this phenotype (1):
- leo1 (RNA polymerase II-associated Paf1 complex protein Leo1): leo1delta (deletion, Chromatin immunoprecipitation experiment) PMID:26518661; leo1delta (deletion, Other) PMID:25972440

Identifier: FYPO:0004138
Synonyms: increased histone H3 K9 dimethylation at telomere during vegetative growth; increased histone H3K9 dimethylation at telomere during vegetative growth; increased histone H3K9me2 at telomere during vegetative growth; increased histone lysine H3 K9 dimethylation at telomere during vegetative growth; increased telomeric histone H3-K9 dimethylation during vegetative growth
Parent terms: is a increased histone H3-K9 dimethylation during vegetative growth
